activin receptor antagonist activity
Macaca mulatta, Gene Ontology annotations

Interacting with an activin receptor complex to reduce the action of another ligand, the agonist. A receptor antagonist does not initiate signaling upon binding to a receptor, but instead blocks an agonist from binding to the receptor.

Identifier: GO:0038102
Parent terms: is a receptor antagonist activity
Aspect: molecular function
Evidence codes: IEA electronic annotation

Genes annotated directly (2):
- FST (follistatin): enables, IEA
- IGSF1 (immunoglobulin superfamily member 1): enables, IEA
